Hypermelanotic macule
Homo sapiens, Human Phenotype Ontology gene annotations

A hyperpigmented circumscribed area of change in normal skin color without elevation or depression of any size.

Identifier: HP:0001034
Synonyms: Hyperpigmented macules; Hyperpigmented spots
Parent terms: is a Irregular hyperpigmentation; is a Macule
Child terms with annotated genes: Cafe-au-lait spot (136); Multiple lentigines (17); Large cafe-au-lait macules with irregular margins (4); Macular hyperpigmented dermopathy (1); Mongolian blue spot (3)

Genes with this phenotype in their diseases (69):
- ABCB6 (ATP binding cassette subfamily B member 6 (LAN blood group)): dyschromatosis universalis hereditaria 3 (OMIM:615402); Dyschromatosis universalis hereditaria (ORPHA:241, very frequent)
- ACD (ACD shelterin complex subunit and telomerase recruitment factor): Dyskeratosis congenita (ORPHA:1775, very frequent)
- ACP5 (acid phosphatase 5, tartrate resistant): Spondyloenchondrodysplasia with immune dysregulation (OMIM:607944)
- ACTB (actin beta): Becker nevus syndrome (ORPHA:64755, very frequent)
- ANKLE2 (ankyrin repeat and LEM domain containing 2): microcephaly 16, primary, autosomal recessive (OMIM:616681, 2/2)
- ATP2A2 (ATPase sarcoplasmic/endoplasmic reticulum Ca2+ transporting 2): Darier disease (ORPHA:218, very frequent); Darier disease (OMIM:124200, occasional)
- BPTF (bromodomain PHD finger transcription factor): Kaposi sarcoma, susceptibility to (OMIM:148000)
- CTC1 (CST telomere replication complex component 1): Dyskeratosis congenita (ORPHA:1775, very frequent)
- CYBA (cytochrome b-245 alpha chain): Chronic granulomatous disease (ORPHA:379, very frequent)
- CYBB (cytochrome b-245 beta chain): Chronic granulomatous disease (ORPHA:379, very frequent)
- CYBC1 (cytochrome b-245 chaperone 1): Chronic granulomatous disease (ORPHA:379, very frequent)
- DDB2 (damage specific DNA binding protein 2): Xeroderma pigmentosum (ORPHA:910, frequent)
- DDX11 (DEAD/H-box helicase 11): Warsaw breakage syndrome (OMIM:613398, 1/1)
- DKC1 (dyskerin pseudouridine synthase 1): Dyskeratosis congenita (ORPHA:1775, very frequent)
- ERCC1 (ERCC excision repair 1, endonuclease non-catalytic subunit): Cockayne syndrome type 2 (ORPHA:90322, occasional)
- ERCC2 (ERCC excision repair 2, TFIIH core complex helicase subunit): Xeroderma pigmentosum (ORPHA:910, frequent)
- ERCC3 (ERCC excision repair 3, TFIIH core complex helicase subunit): Xeroderma pigmentosum (ORPHA:910, frequent)
- ERCC4 (ERCC excision repair 4, endonuclease catalytic subunit): Cockayne syndrome type 1 (ORPHA:90321, occasional); Xeroderma pigmentosum (ORPHA:910, frequent)
- ERCC5 (ERCC excision repair 5, endonuclease): Xeroderma pigmentosum (ORPHA:910, frequent)
- ERCC6 (ERCC excision repair 6, chromatin remodeling factor): Cockayne syndrome type 1 (ORPHA:90321, occasional); Cockayne syndrome type 2 (ORPHA:90322, occasional); De Sanctis-Cacchione syndrome (OMIM:278800, 2/2)
- ERCC8 (ERCC excision repair 8, CSA ubiquitin ligase complex subunit): Cockayne syndrome type 1 (ORPHA:90321, occasional); Cockayne syndrome type 2 (ORPHA:90322, occasional)
- FGFR3 (fibroblast growth factor receptor 3): Muenke syndrome (ORPHA:53271, occasional)
- GJA1 (gap junction protein alpha 1): Erythrokeratodermia variabilis (ORPHA:317, very frequent)
- GJB3 (gap junction protein beta 3): Erythrokeratodermia variabilis (ORPHA:317, very frequent)
- GJB4 (gap junction protein beta 4): Erythrokeratodermia variabilis (ORPHA:317, very frequent)
- GNAQ (G protein subunit alpha q): Familial multiple nevi flammei (ORPHA:624, very frequent)
- GNAS (GNAS complex locus): Progressive osseous heteroplasia (ORPHA:2762, occasional)
- GPNMB (glycoprotein nmb): amyloidosis, primary localized cutaneous, 3 (OMIM:617920)
- IL6 (interleukin 6): Kaposi sarcoma, susceptibility to (OMIM:148000)
- INSR (insulin receptor): Donohue syndrome (OMIM:246200)
- KDM6B (lysine demethylase 6B): neurodevelopmental disorder with coarse facies and mild distal skeletal abnormalities (OMIM:618505, 1/12)
- KDSR (3-ketodihydrosphingosine reductase): Erythrokeratodermia variabilis (ORPHA:317, very frequent)
- KIT (KIT proto-oncogene, receptor tyrosine kinase): cutaneous mastocytosis (OMIM:154800); Cutaneous mastocytoma (ORPHA:79455, frequent)
- KITLG (KIT ligand): hyperpigmentation with or without hypopigmentation, familial progressive (OMIM:145250); Waardenburg syndrome 2F (OMIM:619947, 1/1)
- KRT14 (keratin 14): Epidermolysis bullosa simplex with mottled pigmentation (ORPHA:79397, frequent); Autosomal dominant generalized epidermolysis bullosa simplex, intermediate form (ORPHA:79399, occasional)
- KRT5 (keratin 5): Dowling-Degos disease (ORPHA:79145, occasional); Epidermolysis bullosa simplex with mottled pigmentation (ORPHA:79397, frequent); Autosomal dominant generalized epidermolysis bullosa simplex, intermediate form (ORPHA:79399, occasional)
- LMNA (lamin A/C): Hutchinson-Gilford progeria syndrome (ORPHA:740, occasional)
- LZTR1 (leucine zipper like post translational regulator 1): Noonan syndrome 2 (OMIM:605275, 1/1)
- MMP2 (matrix metallopeptidase 2): multicentric osteolysis, nodulosis, and arthropathy (OMIM:259600)
- NCF1 (neutrophil cytosolic factor 1): Chronic granulomatous disease (ORPHA:379, very frequent)
- NCF2 (neutrophil cytosolic factor 2): Chronic granulomatous disease (ORPHA:379, very frequent)
- NCF4 (neutrophil cytosolic factor 4): Chronic granulomatous disease (ORPHA:379, very frequent)
- NF1 (neurofibromin 1): 17q11 microdeletion syndrome (ORPHA:97685, occasional)
- NHP2 (NHP2 ribonucleoprotein): Dyskeratosis congenita (ORPHA:1775, very frequent)
- NOP10 (NOP10 ribonucleoprotein): Dyskeratosis congenita (ORPHA:1775, very frequent)
- NPM1 (nucleophosmin 1): Dyskeratosis congenita (ORPHA:1775, very frequent)
- PARN (poly(A)-specific ribonuclease): Dyskeratosis congenita (ORPHA:1775, very frequent)
- PIK3CA (phosphatidylinositol-4,5-bisphosphate 3-kinase catalytic subunit alpha): Megalencephaly-capillary malformation-polymicrogyria syndrome (ORPHA:60040, frequent)
- PLEC (plectin): PLEC-related intermediate epidermolysis bullosa simplex without extracutaneous involvement (ORPHA:79401, frequent)
- POFUT1 (protein O-fucosyltransferase 1): Dowling-Degos disease (ORPHA:79145, occasional)
- POGLUT1 (protein O-glucosyltransferase 1): Dowling-Degos disease (ORPHA:79145, occasional)
- PSENEN (presenilin enhancer, gamma-secretase subunit): Dowling-Degos disease (ORPHA:79145, occasional)
- RTEL1 (regulator of telomere elongation helicase 1): Dyskeratosis congenita (ORPHA:1775, very frequent)
- SASH1 (SAM and SH3 domain containing 1): pigmentation defects-palmoplantar keratoderma-skin carcinoma syndrome (OMIM:618373, 2/2)
- SMARCAD1 (SNF2 related chromatin remodeling ATPase with DExD box 1): BASAN syndrome (OMIM:129200, 5/8)
- SMARCAL1 (SNF2 related chromatin remodeling annealing helicase 1): Schimke immuno-osseous dysplasia (ORPHA:1830, frequent); Schimke immuno-osseous dysplasia (OMIM:242900, 12/12)
- ST3GAL5 (ST3 beta-galactoside alpha-2,3-sialyltransferase 5): GM3 synthase deficiency (OMIM:609056)
- STK11 (serine/threonine kinase 11): Peutz-Jeghers syndrome (OMIM:175200, 1/1)
- TERC (telomerase RNA component): Dyskeratosis congenita (ORPHA:1775, very frequent)
- TERT (telomerase reverse transcriptase): Dyskeratosis congenita (ORPHA:1775, very frequent)
- TINF2 (TERF1 interacting nuclear factor 2): Dyskeratosis congenita (ORPHA:1775, very frequent)
- TNFRSF1A (TNF receptor superfamily member 1A): Tumor necrosis factor receptor 1 associated periodic syndrome (ORPHA:32960, occasional)
- TP53RK (TP53 regulating kinase): Galloway-Mowat syndrome 4 (OMIM:617730, 1/4)
- TYMS (thymidylate synthetase): Dyskeratosis congenita (ORPHA:1775, very frequent)
- USB1 (U6 snRNA biogenesis phosphodiesterase 1): Dyskeratosis congenita (ORPHA:1775, very frequent)
- WRAP53 (WD repeat containing antisense to TP53): Dyskeratosis congenita (ORPHA:1775, very frequent)
- XPA (XPA, DNA damage recognition and repair factor): xeroderma pigmentosum group A (OMIM:278700, 1/1); Xeroderma pigmentosum (ORPHA:910, frequent)
- XPC (XPC complex subunit, DNA damage recognition and repair factor): Xeroderma pigmentosum (ORPHA:910, frequent)
- ZMPSTE24 (zinc metallopeptidase STE24): Hutchinson-Gilford progeria syndrome (ORPHA:740, occasional)

Further genes annotated to more specific terms (139):
- ABCC9 (ATP binding cassette subfamily C member 9)
- AKT1 (AKT serine/threonine kinase 1)
- ANAPC1 (anaphase promoting complex subunit 1)
- ARL6IP6 (ARF like GTPase 6 interacting protein 6)
- ATM (ATM serine/threonine kinase)
- BLM (BLM RecQ like helicase)
- BRAF (B-Raf proto-oncogene, serine/threonine kinase)
- BRCA1 (BRCA1 DNA repair associated)
- BRCA2 (BRCA2 DNA repair associated)
- BRIP1 (BRCA1 interacting DNA helicase 1)
- BUB1 (BUB1 mitotic checkpoint serine/threonine kinase)
- BUB1B (BUB1 mitotic checkpoint serine/threonine kinase B)
- BUB3 (BUB3 mitotic checkpoint protein)
- CACHD1 (cache domain containing 1)
- CAPRIN1 (cell cycle associated protein 1)
- CBL (Cbl proto-oncogene)
- CDK4 (cyclin dependent kinase 4)
- CDKN1B (cyclin dependent kinase inhibitor 1B)
- CDKN1C (cyclin dependent kinase inhibitor 1C)
- CDKN2B (cyclin dependent kinase inhibitor 2B)
- CEP57 (centrosomal protein 57)
- CHD8 (chromodomain helicase DNA binding protein 8)
- CIB1 (calcium and integrin binding 1)
- CLCN7 (Cl-/H+ antiporter 7)
- COL17A1 (collagen type XVII alpha 1 chain)
- COPB1 (coat protein complex I subunit beta 1)
- CREBBP (CREB binding lysine acetyltransferase)
- CRNKL1 (crooked neck pre-mRNA splicing factor 1)
- CWC27 (CWC27 spliceosome associated cyclophilin)
- DHX30 (DExH-box helicase 30)
- DOT1L (DOT1 like histone lysine methyltransferase)
- DSTYK (dual serine/threonine and tyrosine protein kinase)
- EP300 (EP300 lysine acetyltransferase)
- ESCO2 (establishment of sister chromatid cohesion N-acetyltransferase 2)
- FAAP100 (FA core complex associated protein 100)
- FANCA (FA complementation group A)
- FANCB (FA complementation group B)
- FANCC (FA complementation group C)
- FANCD2 (FA complementation group D2)
- FANCE (FA complementation group E)
- FANCF (FA complementation group F)
- FANCG (FA complementation group G)
- FANCI (FA complementation group I)
- FANCL (FA complementation group L)
- FANCM (FA complementation group M)
- GeneID:105259599
- GINS3 (GINS complex subunit 3)
- GLB1 (galactosidase beta 1)
- GNA11 (G protein subunit alpha 11)
- GNB2 (G protein subunit beta 2)
- GTF2H4 (general transcription factor IIH subunit 4)
- H4C5 (H4 clustered histone 5)
- HEPACAM (hepatic and glial cell adhesion molecule)
- HMGA2 (high mobility group AT-hook 2)
- IDUA (alpha-L-iduronidase)
- IFNG (interferon gamma)
- IGF1 (insulin like growth factor 1)
- IGF2 (insulin like growth factor 2)
- IL7 (interleukin 7)
- IRF1 (interferon regulatory factor 1)
- KDM5C (lysine demethylase 5C)
- KDM6A (lysine demethylase 6A)
- KIF1B (kinesin family member 1B)
- KMT2D (lysine methyltransferase 2D)
- KRAS (KRas proto-oncogene, GTPase)
- LRRC7 (leucine rich repeat containing 7)
- MAD2L2 (mitotic arrest deficient 2 like 2)
- MAN1B1 (mannosidase alpha class 1B member 1)
- MAP2K1 (mitogen-activated protein kinase kinase 1)
- MAP2K2 (mitogen-activated protein kinase kinase 2)
- MAPK1 (mitogen-activated protein kinase 1)
- MAX (MYC associated transcriptional regulator X)
- MDGA2 (MAM domain containing glycosylphosphatidylinositol anchor 2)
- MED12 (mediator complex subunit 12)
- MEN1 (menin 1)
- MLH1 (mutL homolog 1)
- MSH2 (mutS homolog 2)
- MSH6 (mutS homolog 6)
- MTOR (mechanistic target of rapamycin kinase)
- NAV3 (neuron navigator 3)
- NBN (nibrin)
- NDC1 (NDC1 transmembrane nucleoporin)
- NF2 (NF2, moesin-ezrin-radixin like (MERLIN) tumor suppressor)
- NRAS (NRAS proto-oncogene, GTPase)
- PALB2 (partner and localizer of BRCA2)
- PCNT (pericentrin)
- PDE11A (phosphodiesterase 11A)
- PHIP (PHIP subunit of CUL4-Ring ligase complex)
- PLAG1 (PLAG1 zinc finger)
- PLXND1 (plexin D1)
- PMS2 (PMS1 homolog 2, mismatch repair system component)
- POLE (DNA polymerase epsilon, catalytic subunit)
- PORCN (porcupine O-acyltransferase)
- PPP1CB (protein phosphatase 1 catalytic subunit beta)
- PRKAR1A (protein kinase cAMP-dependent type I regulatory subunit alpha)
- PTEN (phosphatase and tensin homolog)
- PTPN11 (protein tyrosine phosphatase non-receptor type 11)
- RAD51 (RAD51 recombinase)
- RAD51C (RAD51 paralog C)
- RAF1 (Raf-1 proto-oncogene, serine/threonine kinase)
- RBBP8 (RB binding protein 8, endonuclease)
- RERE (arginine-glutamic acid dipeptide repeats)
- RET (ret proto-oncogene)
- REV3L (REV3 like, DNA directed polymerase zeta catalytic subunit)
- RFWD3 (ring finger and WD repeat domain 3)
- RFX7 (regulatory factor X7)
- SET (SET nuclear proto-oncogene)
- SH3PXD2B (SH3 and PX domains 2B)
- SHOC2 (SHOC2 leucine rich repeat scaffold protein)
- SKIC2 (SKI2 subunit of superkiller complex)
- SKIC3 (SKI3 subunit of superkiller complex)
- SLC9A1 (solute carrier family 9 member A1)
- SLF2 (SMC5/6 complex localization factor 2)
- SLX4 (SLX4 structure-specific endonuclease subunit)
- SMARCA2 (SWI/SNF related BAF chromatin remodeling complex subunit ATPase 2)
- SOX10 (SRY-box transcription factor 10)
- SPRED1 (sprouty related EVH1 domain containing 1)
- STEAP3 (STEAP3 metalloreductase)
- SVBP (small vasohibin binding protein)
- TAF4 (TATA-box binding protein associated factor 4)
- TMC6 (transmembrane channel like 6)
- TMC8 (transmembrane channel like 8)
- TMEM127 (transmembrane protein 127)
- TOMM7 (translocase of outer mitochondrial membrane 7)
- TOP3A (DNA topoisomerase III alpha)
- TP63 (tumor protein p63)
- TRIP13 (thyroid hormone receptor interactor 13)
- TSC1 (TSC complex subunit 1)
- TSC2 (TSC complex subunit 2)
- TWIST2 (twist family bHLH transcription factor 2)
- UBAP2L (ubiquitin associated protein 2 like)
- UBE2T (ubiquitin conjugating enzyme E2 T)
- UBR1 (ubiquitin protein ligase E3 component n-recognin 1)
- UBR5 (ubiquitin protein ligase E3 component n-recognin 5)
- VHL (von Hippel-Lindau tumor suppressor)
- WASF1 (WASP family member 1)
- WBP11 (WW domain binding protein 11)
- XRCC2 (X-ray repair cross complementing 2)
- YWHAZ (tyrosine 3-monooxygenase/tryptophan 5-monooxygenase activation protein zeta)
